# Carboxyterminal post-translational modifications of tubulin

Organism: Homo sapiens
Source: miEAA, miRPathDB Reactome mature

microRNAs (4):
hsa-miR-4475 hsa-miR-324-5p hsa-let-7e-5p hsa-miR-296-3p
